# reticulophagy

Organism: Rattus norvegicus
Source: Gene Ontology annotations
Aspect: biological process
Evidence codes: IBA biological aspect of ancestor; IEA electronic annotation; ISO sequence orthology; ISS sequence or structural similarity

The selective autohagy process in which parts of the endoplasmic reticulum are loaded into autophagosomes, delivered to the vacuole, and degraded in response to changing cellular conditions.

Genes annotated directly (17):
- Bnip3 (BCL2 interacting protein 3): involved in, IBA; IEA; ISO
- Ccpg1 (cell cycle progression 1): acts upstream of or within, ISO
- Ddrgk1 (DDRGK domain containing 1): involved in, IEA; ISO
- Gabarap (GABA type A receptor-associated protein): involved in, ISO
- Rb1cc1 (RB1-inducible coiled-coil 1): acts upstream of or within, ISO | involved in, IBA
- Retreg1 (reticulophagy regulator 1): acts upstream of or within, ISO | involved in, IEA; ISS; IBA; ISO
- Retreg2 (reticulophagy regulator family member 2): acts upstream of or within, ISO | involved in, IBA
- Retreg3 (reticulophagy regulator family member 3): acts upstream of or within, ISO | involved in, IEA; ISO
- Rtn3 (reticulon 3): acts upstream of or within, ISO
- Sec62 (SEC62 preprotein translocation factor): acts upstream of or within, ISO
- Sting1 (stimulator of interferon response cGAMP interactor 1): involved in, ISS; IBA; IEA; ISO
- Tex264 (testis expressed 264, ER-phagy receptor): acts upstream of or within, ISO | involved in, ISO
- Uba5 (ubiquitin-like modifier activating enzyme 5): involved in, ISS; IEA; ISO
- Ubac2 (UBA domain containing 2): involved in, ISO
- Ufc1 (ubiquitin-fold modifier conjugating enzyme 1): involved in, ISS; IBA; IEA; ISO
- Ufl1 (Ufm1-specific ligase 1): involved in, ISS; IBA; ISO
- Ufm1 (ubiquitin-fold modifier 1): involved in, ISS; IBA; IEA

Genes annotated directly: involved in, IBA (8):
- Ulk1 (unc-51 like autophagy activating kinase 1)
- Atg9b (autophagy related 9B)
- Ulk3 (unc-51 like kinase 3)
- Snx7 (sorting nexin 7)
- Ulk2 (unc-51 like autophagy activating kinase 2)
- Atg2b (autophagy related 2B)
- Atg2a (autophagy related 2A)
- Atg9a (autophagy related 9A)

Identifier: GO:0061709
Synonyms: autophagy of the endoplasmic reticulum; autophagy of the ER; endoplasmic reticulum autophagy; ER autophagy; ER-phagy
Parent terms: is a macroautophagy
